# Dipyridamole (Antiplatelet) Action Pathway

Organism: Rattus norvegicus
Source: SMPDB, Enrichment Map gene sets
Note: members projected from human orthologs

Genes (1):
Pde4d

Identifier: SMP0000264
